Organism: Homo sapiens
Source: Harmonizome dataset GeneRIF Biological Term Annotations
Set type: biological term
Association: gene-biological term associations from literature-supported statements describing functions of genes
Measurement: association by literature curation

Genes (22):
- NR3C1 (nuclear receptor subfamily 3 group C member 1)
- CD80 (CD80 molecule)
- MAPK1 (mitogen-activated protein kinase 1)
- ITGB2 (integrin subunit beta 2)
- ANXA2 (annexin A2)
- XBP1 (X-box binding protein 1)
- SALL4 (spalt like transcription factor 4)
- IL10 (interleukin 10)
- DDB1 (damage specific DNA binding protein 1)
- ABCB1 (ATP binding cassette subfamily B member 1)
- CRBN (cereblon)
- VEGFA (vascular endothelial growth factor A)
- TP53 (tumor protein p53)
- EGR1 (early growth response 1)
- TNFRSF1B (TNF receptor superfamily member 1B)
- IL1B (interleukin 1 beta)
- MEFV (MEFV innate immunity regulator, pyrin)
- TNF (tumor necrosis factor)
- CYP2C19 (cytochrome P450 family 2 subfamily C member 19)
- ICAM1 (intercellular adhesion molecule 1)
- HOXB7 (homeobox B7)
- DEPTOR (DEP domain containing MTOR interacting protein)

Gene list: thalidomide
